GO term: telomerase catalytic core complex assembly
Species: Schizosaccharomyces pombe
Database: Gene Ontology annotations
Description: The aggregation, arrangement and bonding together of a set of components to form a telomerase catalytic core complex.
Identifier: GO:1904868
Synonyms: telomerase catalytic core complex formation
Parent terms: is a telomerase holoenzyme complex assembly
Aspect: biological process
Evidence codes: EXP inferred from experiment; IEA electronic annotation; IMP mutant phenotype

Genes annotated directly (1):
- pof8 (LARP7 family RNA-binding protein Pof8/Lar7): involved in, IMP PMID:29422501; EXP PMID:29422503; IMP PMID:29422664; IEA
